polyprenol biosynthetic process
Saccharomyces cerevisiae S288C, Gene Ontology annotations

The chemical reactions and pathways resulting in the formation of polyprenols, prenols with more than 4 isoprenoid residues, which may be all-trans, or a mixture of cis and trans.

Identifier: GO:0016094
Synonyms: polyprenol anabolism; polyprenol biosynthesis; polyprenol formation; polyprenol synthesis
Parent terms: is a isoprenoid biosynthetic process; is a polyprenol metabolic process; is a alcohol biosynthetic process
Aspect: biological process
Evidence codes: IBA biological aspect of ancestor

Genes annotated directly (2):
- RER2 (ditrans,polycis-polyprenyl diphosphate synthase): involved in, IBA
- SRT1 (ditrans,polycis-polyprenyl diphosphate synthase): involved in, IBA
